TG(22:1(13Z)/18:1(11Z)/18:3(9Z,12Z,15Z))
Homo sapiens, Harmonizome dataset HMDB Metabolites of Enzymes

Link: http://www.hmdb.ca/metabolites/HMDB51571
Set type: metabolite
Association: protein-metabolite associations by manual literature curation
Measurement: association by literature curation

Genes (34):
- PNLIPRP1 (pancreatic lipase related protein 1)
- DGAT1 (diacylglycerol O-acyltransferase 1)
- CPT1B (carnitine palmitoyltransferase 1B)
- DGAT2 (diacylglycerol O-acyltransferase 2)
- APOE (apolipoprotein E)
- MOGAT2 (monoacylglycerol O-acyltransferase 2)
- CD36 (CD36 molecule (CD36 blood group))
- MOGAT1 (monoacylglycerol O-acyltransferase 1)
- MGLL (monoglyceride lipase)
- LIPC (lipase C, hepatic type)
- MOGAT3 (monoacylglycerol O-acyltransferase 3)
- CEL (carboxyl ester lipase)
- LPL (lipoprotein lipase)
- CPT2 (carnitine palmitoyltransferase 2)
- LIPA (lipase A, lysosomal acid type)
- P4HB (prolyl 4-hydroxylase subunit beta)
- PNPLA4 (patatin like domain 4, phospholipase and triacylglycerol lipase)
- LIPE (lipase E, hormone sensitive type)
- PLB1 (phospholipase B1)
- SLC27A1 (solute carrier family 27 member 1)
- CPT1A (carnitine palmitoyltransferase 1A)
- PNPLA3 (patatin like domain 3, 1-acylglycerol-3-phosphate O-acyltransferase)
- CETP (cholesteryl ester transfer protein)
- APOA5 (apolipoprotein A5)
- APOC3 (apolipoprotein C3)
- PNLIPRP2 (pancreatic lipase related protein 2 (gene/pseudogene))
- CES1 (carboxylesterase 1)
- APOA1 (apolipoprotein A1)
- APOA4 (apolipoprotein A4)
- LIPF (lipase F, gastric type)
- MTTP (microsomal triglyceride transfer protein)
- PNLIP (pancreatic lipase)
- APOB (apolipoprotein B)
- LIPG (lipase G, endothelial type)
